STAT3 (signal transducer and activator of transcription 3) (part 3 of 5)
Homo sapiens, UniBind robust binding sites

Method: ChIP-seq peaks with a well-placed motif match, within 1000 bases of a transcription start site; from most of the collection's experiments

Genes with a site, most supported first, continued:
HEATR5A, HEATR5A-DT, AL161851.2, EGLN3, PAX9, FOXA1, LOC112268136, PNN, PNN-AS1, MIA2, KLHL28, TOGARAM1, LRR1, DNAAF2, ENSG00000289531, VCPKMT, MAP4K5, ATL1, ERO1A, LINC02331, AL158801.3, KTN1, KTN1-AS1, AP5M1, EXOC5,
NAA30, CCDC198, ARID4A, PSMA3-AS1, L3HYPDH, ENSG00000258427, LINC03033, LINC01303, PPP2R5E, ENSG00000261242, MTHFD1, ENSG00000234911, VTI1B, AL121820.2, AL133313.1, LOC107984709, ACTN1-DT, DCAF5, SRSF5, COX16, AC004974.1, RBM25, MIDEAS, ABCD4, ENSG00000289340,
BATF, ENSG00000258876, IFT43, NRXN3, FLRT2, FLRT2-AS1, CCDC88C, TRIP11, ATXN3, CPSF2, NDUFB1, LGMN, IFI27, SERPINA1, ENSG00000289541, SERPINA13P, MIR3173, AL356017.1, PAPOLA, ENSG00000260806, LINC01550, LINC02914, CYP46A1, ENSG00000275161, SNORD114-31,
LOC124903422, AL359682.1, LOC124903387, CDC42BPB, ENSG00000289207, EIF5, ENSG00000291313, MIR203A, MIR203B, ENSG00000279140, GPR132, TEX22, TEDC1, IGHVII-26-2, IGHV1-67, CYFIP1, MKRN3, LPCAT4, AQR, CDIN1, LINC02345, TSLIG3B, THBS1, EIF2AK4, AC013356.3,
AC013356.2, CHAC1, EXD1, CHP1, OIP5, NUSAP1, MIR626, PLA2G4E, HAUS2, LRRC57, ENSG00000285942, SERF2, MIR1282, AFG2B, SHC4, EID1, ENSG00000273674, MAPK6, MAPK6-DT, ENSG00000259712, GNB5, ENSG00000259577, RSL24D1, CCPG1, PIERCE2,
RFX7, TCF12, AC025271.4, POLR2M, ENSG00000289948, GCNT3, C2CD4A, TPM1, ENSG00000259498, LACTB, RPS27L, USP3, SPG21, RNU5A-1, DPP8, HACD3, LETM1P1, AAGAB, IQCH, FEM1B, ENSG00000260657, ENSG00000259265, ENSG00000245750, AC026583.1, LINC02205,
GRAMD2A, PKM, ARIH1, ADPGK, CD276, LOXL1-AS1, LOC124903523, UBL7, UBL7-DT, ARID3B, SCAMP5, SIN3A, SNX33, DNAJA4, SKIC8, AC090607.5, HYKK, RASGRF1-AS1, AC023302.1, AP3B2, C15orf40, ENSG00000260608, ENSG00000288850, ADAMTSL3, WDR73,
PDE8A, AKAP13, ENSG00000259544, MIR1179, ISG20, HAPLN3, MIR9-3HG, AP3S2, GDPGP1, CIB1, ENSG00000284626, NGRN, ENSG00000275674, ENSG00000289017, MCTP2, LINC02251, ENSG00000259621, LOC105371022, ADAMTS17, AC019254.1, DECR2, AL023881.1, PIGQ, ENSG00000282907, JMJD8,
CIAO3, CLCN7, MRPS34, EME2, TRAF7, SNORD60, SNHG19, ENSG00000281010, TEDC2, ENSG00000260874, IL32, LOC124903629, GLIS2, ATF7IP2, EMP2, RMI2, LOC105371083, RSL1D1, ENSG00000263307, PARN, AC026401.1, RPS15A, LOC124903658, ENSG00000280265, TMC5,
CCP110, CRYM, SMG1P1, RRN3P3, ENSG00000291060, PLK1, LCMT1, LCMT1-AS1, ZKSCAN2, ZKSCAN2-DT, KATNIP, GTF3C1, AC145285.3, RABEP2, PAGR1, ENSG00000279789, TAOK2, ZNF785, AC093249.2, ZNF689, ENSG00000289491, SRCAP, SRCAP-AS1, CTF1, FBXL19,
FBXL19-AS1, ZNF668, AC135050.4, KAT8, AC074050.2, CLUHP3, ZNF267, VPS35, GPT2, RNA5SP425, CNEP1R1, LINC02168, HNRNPA1L3, FTO, ENSG00000280392, AC007491.1, MT1E, MT1M, ENSG00000246898, CMTM4, CDH16, CIAO2B, ELMO3, FBXL9P, TMEM208,
HSD11B2, AC009061.1, EDC4, ESRP2, RNU6-22P, TERF2, NOB1, COG4, SF3B3, CMTR2, LOC102723786, AC010547.2, IST1, HP, MLKL, BCAR1, ADAT1, MON1B, OSGIN1, CLMB, LOC101928708, C16orf95, C16orf95-DT, ZNF778, ZNF778-DT,
RPL13, ENSG00000200084, ZNF276, FANCA, GEMIN4, DBIL5P, AC144836.1, MIR22, HIC1, CLUH, AC005696.1, ENSG00000263312, PELP1, PELP1-DT, ARRB2, MED11, ENSG00000230201, PFN1, SPAG7, NUP88, RPAIN, DHX33, ENSG00000262099, LOC105371509, ALOX12P2,
RNASEK-C17orf49, BACC1, GABARAP, ENSG00000279641, EIF5A, CHRNB1, AC113189.3, CD68, SOX15, WRAP53, TP53, PER1, TMEM107, ENSG00000266824, MIR4521, LINC00324, AC087501.2, USP43, AC118755.2, AC005291.2, ENSG00000263648, ENSG00000277108, AC022596.2, MPRIP, AC104024.4,
ALKBH5, SHMT1, SACK1G, B9D1, MAPK7, AKAP10, TMEM11, TMEM11-DT, WSB1, MIR4522, AC061975.8, BLTP2, RAB34, RPL23A, SNORD42B, NEK8, TRAF4, AC010761.2, PHF12, ENSG00000263370, CPD, ATAD5, MIR4733HG, MIR4733, ENSG00000265118,
UTP6, C17orf75, AC005899.8, MYO1D, MYO1D-DT, AC004223.2, AC022916.4, ENSG00000267744, TAF15, AC015849.2, ENSG00000271013, PIGW, MYO19, GGNBP2, MRM1, SOCS7, PGAP3, GRB7, ENSG00000265799, SNORD124, KRT223P, KRT23, KRT14, KRT16, JUP,
ENSG00000280295, STAT5B, STAT5A, CAVIN1, NAGLU, ENSG00000266929, HSD17B1-AS1, MLX, VPS25, AARSD1, ENSG00000267340, ENSG00000267595, TMEM106A, TMEM101, TMUB2, ASB16-AS1, UBTF, AC003102.1, GFAP, WNT3, ENSG00000262879, CDC27, CDK5RAP3, NFE2L1, NFE2L1-DT,
AC004477.3, PHB1, FAM117A, KAT7, AC027801.3, LRRC59, ENSG00000253102, LUC7L3, AC005920.1, AC005920.3, TOM1L1, ENSG00000263096, MSI2, VEZF1, YPEL2, DHX40, RNU6-450P, ENSG00000267318, WFDC21P, SCARNA20, BCAS3, TACO1, SNORD104, SNHG25, SNORA50C,
ENSG00000281311, ENSG00000265031, SMURF2, HELZ, ENSG00000266473, PSMD12, NOL11, ENSG00000234721, AC137735.2, CD300H, CD300LD, AC064805.1, MRPS7, GGA3, GRB2, ENSG00000265342, ACOX1, TEN1, TEN1-CDK3, SNHG16, AC015802.4, MFSD11, SRSF2, MIR636, SNHG20,
SCARNA16, MIR6516, USP36, LGALS3BP, CBX2, AC116025.2, ENSG00000213128, SLC38A10, BAHCC1, ACTG1, ENSG00000289182, FAAP100, MAFG, ASPSCR1, CENPX, DUS1L, FASN, CCDC57, SLC16A3, FOXK2, MYL12A, MYL12B, ENSG00000266373, DLGAP1-AS6, RAB12,
LOC101927410, ENSG00000280302, ENSG00000289550, TUBB6, PTPN2, SEH1L, AP006261.1, ABHD3, TTC39C, AC104961.1, TAF4B, PCAT18, CDH2, DTNA-AS1, ENSG00000289867, ZNF397, RMP24, ENSG00000278986, PIK3C3, ARK2N, ENSG00000280212, SMAD7, AC044840.1, DYM, SRP72P1,
LIPG, ACAA2, SCARNA17, ENSG00000252139, ENSG00000267322, CCDC68, LOC105372143, RELCH, PIGN, ENSG00000264699, ENSG00000266304, LINC01910, ENSG00000278971, ENSG00000289131, ENSG00000275827, LINC01893, RBFA, TXNL4A, AC090360.1, SHC2, ARID3A, NDUFS7, ATP8B3, AC012615.5, CSNK1G2,
OAZ1, ENSG00000273734, ENSG00000252408, TJP3, DAPK3, EEF2, PIAS4, EBI3, PLIN5, SEMA6B, RPL36, DUS3L, NDUFA11, VMAC, ENSG00000267314, RANBP3, RANBP3-DT, CLPP, AC011491.3, GTF2F1, ENSG00000214347, MIR6790, KHSRP, SLC25A23, ENSG00000269680,
SH2D3A, LRRC8E, SNAPC2, CD320, MARCHF2, HNRNPM, ENSG00000279827, ZNF414, ZNF266, ENSG00000287275, ZNF561, ZNF561-AS1, ICAM4-AS1, KEAP1, TMED1, C19orf38, RAB3D, ZNF443, ENSG00000268870, ENSG00000196826, ZNF564, HOOK2, ENSG00000267598, ADGRE5, NDUFB7,
RNU6-782P, WIZ, FAM32A, AP1M1, AC020911.3, KLF2-DT, MRPL34, MVB12A, AC010319.3, PIK3R2, ENSG00000268173, KXD1, COPE, DDX49, SUGP2, ARMC6, ENSG00000064489, RFXANK, ENSG00000213999, BORCS8, ENSG00000259242, ZNF101, ZNF675, ENSG00000290058, CEBPG,
ENSG00000277013, ENSG00000289539, PDCD2L, MAG, FFAR2, DMKN, TMEM147, TMEM147-AS1, U2AF1L4, ENSG00000188223, PSENEN, ENSG00000267120, NFKBID, AC092295.1, ZNF260, ZNF461, ZNF793, ZNF793-AS1, ZFP30, ZNF573, ENSG00000267422, SIPA1L3, WDR87, CATSPERG, ENSG00000267375,
SIRT2, NFKBIB, PAK4, ENSG00000288919, ZFP36, MIR4530, EID2, PSMC4, EGLN2, CYP2T1P, HNRNPUL1, B9D2, TMEM91, DMAC2, AC243960.3, ENSG00000289298, CIC, CEACAM1, SMG9, ZNF230, ZNF230-DT, ZNF223, ZNF284, ZNF235, ZNF112,
BCL3, APOE, EML2, MIR330, FBXO46, ENSG00000267395, DMWD, RSPH6A, CCDC61, IGFL2, PTGIR, TMEM160, C5AR2, NAPA, SULT2B1, SPHK2, RPL18, DBP, BCAT2, FTL, ENSG00000268157, ALDH16A1, PRRG2, NOSIP, SCAF1,
FUZ, MED25, PTOV1, PTOV1-AS1, MYBPC2, KLK8, ENSG00000268711, ENSG00000269388, LINC01530, ZNF613, ZNF350, ZNF841, ZNF766, ZNF528, ZNF528-AS1, ZNF808, ENSG00000224579, ENSG00000267265, PPP1R12C, AC010327.8, DNAAF3, LOC124904795, COX6B2, ZNF547, TRAPPC2B,
ENSG00000268133, ZNF548, ENSG00000269533, ZNF550, ZNF416, ZNF606-AS1, ZNF497, ENSG00000252211, ENSG00000268230, ENSG00000269054, SLC27A5, UBE2M, ENSG00000267858, FAM110C, TMEM18, TMEM18-DT, ENSG00000232057, TRAPPC12, U91324.1, ENSG00000242136, ADAM17, ENSG00000271855, LINC01954, E2F6, NBAS,
AC008164.1, ITSN2, CENPO, PTRHD1, DNMT3A, DTNB, ASXL2, ENSG00000286707, CENPA, AGBL5, MPV17, GTF3C2, GTF3C2-AS2, ZNF513, NRBP1, FNDC4, FOSL2-AS1, LCLAT1, YIPF4, BIRC6, NDUFAF7, CEBPZ, ENSG00000290100, RNU6-951P, ATL2,
ENSG00000235586, SRSF7, LINC01126, AC093833.1, AC009236.2, AC009236.1, ENSG00000234690, STON1-GTF2A1L, ERLEC1, ENSG00000115239, AC092839.2, FANCL, AC007250.1, AHSA2P, XPO1, LOC107985767, ENSG00000289855, CCT4, UGP2, LINC02579, ENSG00000226756, LOC105374780, LINC01812, BMP10, NFU1,
ENSG00000232228, TIA1, MCEE, MPHOSPH10, AC010913.1, TPRKB, STAMBP, AC073263.1, RTKN, WBP1, MRPL53, TTC31, CCDC142, LOC102724497, HK2, RETSAT, ELMOD3, CAPG, USP39, C2orf68, MRPS5, ZNF514, ZNF2, ENSG00000289685, KCNIP3,
SEMA4C, COX5B, ACTR1B, LOC124900516, TXNDC9, AC092168.2, IL33R, MRPS9-AS1, ENSG00000235319, AC114776.1, ACOXL-AS1, BCL2L11, ACTR3-AS1, ENSG00000270815, LINC02572, ENSG00000286957, SMPD4, MZT2B, VMA22, IMP4, SMPD4BP, MZT2A, MGAT5, R3HDM1, AC079793.1,
ENSG00000276706, ARL6IP6, PRPF40A, RBMS1, FAP, COBLL1, SCN2A, TTC21B, NOSTRIN, ENSG00000275414, DCAF17, METTL8, DLX1, ITGA6, AC078883.2, PDK1, ENSG00000225205, RAPGEF4, LOC100289479, RPL5P7, SP3, ENSG00000289296, CIRSR, SCRN3, ATF2,
AC096649.1, AC019080.5, PDE11A, RBM45, PLEKHA3, SESTD1, NUP35, AC006460.1, STAT4, NABP1, ENSG00000288900, CAVIN2, ENSG00000233766, AC010983.1, ENSG00000290906, NIF3L1, PPIL3, ALS2, FZD7, AC069148.1, ENSG00000289490, NBEAL1, CYP20A1, ENSG00000289294, RAPH1,
ENSG00000229647, FZD5, CRYGC, XRCC5, LINC01963, ENSG00000233143, TNS1, AAMP, PNKD, TTLL4, MIR9500, CNPPD1, RETREG2, ENSG00000290093, GMPPA, AC053503.5, TMEM256P2, ENSG00000233868, SGPP2, SERPINE2, COL4A4, DAW1, ENSG00000183514, LOC124907995, LOC124906135,
LINC01907, CAB39, SNORD20, RNU2-22P, ENSG00000251485, RNU6-107P, ATG16L1, USP40, UGT1A6, MSL3P1, ENSG00000279809, SPP2, SH3BP4, AC084030.1, SCLY, ASB1, AC016999.1, MTERF4, ENSG00000289253, DTYMK, ENSG00000235151, SDCBP2-AS1, SDCBP2, NSFL1C, STK35,
ZNF343, PCED1A, VPS16, ITPA, ENSG00000289494, ENSG00000226608, SMOX, RPS4XP2, TMEM230, ENSG00000224711, MKKS, AL158042.1, ENSG00000230990, BTBD3, ENSG00000271426, TASP1, KIF16B, AL132765.2, DSTN, RRBP1, BANF2, SNX5, MGME1, ZNF133, SMIM26,
ENSG00000284776, ENSG00000279164, LINC03125, GZF1, CST9LP2, TPX2, ENSG00000289492, TM9SF4, CHMP4B, ZNF341-AS1, AHCY, PIGU, GSS, MYH7B, PHF20, SCAND1, EPB41L1, AAR2, TGIF2, TGIF2-RAB5IF, RPN2, AL034422.1, TTI1, RPRD1B, RNU6-743P,
L3MBTL1, JPH2, OSER1, R3HDML, HNF4A-AS1, MIR3646, ADA, TOMM34, AL021578.1, ENSG00000289895, ENSG00000287335, B4GALT5, SPATA2, AL161937.1, LINC01275, PELATON, NFATC2, ZFP64, TFAP2C, LOC105372703, SLCO4A1-AS1, DIDO1, GID8, TNFRSF6B, ENSG00000273154,
SAMD10, TCEA2, SAMSN1, ENSG00000288555, AJ009632.1, MIR125B2, MIR99AHG, ENSG00000227330, TMPRSS15, MRPL39, ATP5PF, GABPA, USP16, AF129075.2, KRTAP19-3, ENSG00000237945, KCNE1, RCAN1, CBR3, CBR3-AS1, DYRK1A, AP001437.1, AP001437.2, ETS2, BRWD1,
ENSG00000255568, GET1, RIPK4, ENSG00000289513, AP001619.1, TFF1, LINC01671, ENSG00000234121, HDHD5, HDHD5-AS1, ENSG00000260924, ENSG00000289481, HIRA, ENSG00000281548, GNB1L, ENSG00000289960, TXNRD2, MED15, LINC01637, YDJC, BCR, BCRP8, MIF, TPST2, LINC01638,
MIR3199-1, MIR3199-2, Z93930.2, NIPSNAP1, LIF, PIK3IP1, ENSG00000228839, BPIFC, TXN2, IL2RB, CYTH4, CDC42EP1, TOMM22, ENSG00000228274, GTPBP1, PDGFB, AL031590.1, TOB2, ENSG00000289841, SMIM45, LOC101927344, A4GALT, PACSIN2, NUP50, NUP50-DT,
SMC1B, RIBC2, TRMU, TRCR1, MAPK11, KLHDC7B, CHKB, CHKB-DT, ENSG00000251322, ITPR1, BHLHE40-AS1, THUMPD3, AC026191.1, BRPF1, TADA3, ARPC4, ARPC4-TTLL3, JAGN1, FANCD2, ENSG00000291078, CHCHD4, ENSG00000228242, ENSG00000290044, MRPS25, GALNT15,
LOC105376975, RNU6-922P, THRB, NGLY1, DYNC1LI1, CRTAP, UBP1, ACAA1, XYLB, CSRNP1, XIRP1, AC099332.1, ENSG00000291315, ENTPD3, ENSG00000223797, ULK4, TRAK1, ZNF501, CLEC3B, CCR3, NBEAL2, PTPN23, PTPN23-DT, TREX1, SHISA5,
CIMIP7, USP4, RHOA, TCTA, ENSG00000290318, RBM5, SEMA3B, IFRD2, ACY1, TWF2-DT, ENSG00000279144, TKT, CACNA1D, DCP1A, CHDH, IL17RB, FHIT, ATXN7, ENSG00000241572, PRICKLE2-AS3, SUCLG2, SUCLG2-DT, EOGT, ENSG00000244513, ENSG00000270562,
GBE1, LOC128031834, NSUN3, DHFR2, EPHA6, LOC124909397, COL8A1, ENSG00000184220, ALCAM, BBX, IFT57, C3orf52, ENSG00000283669, LINC02042, LOLI1, ENSG00000239280, UPK1B, B4GALT4, TIMMDC1, ENSG00000272662, RPL34P9, PARP14, ALG1L1P, ALDH1L1, ALDH1L1-AS2,
AC112482.2, AC133681.1, ABTB1, RNU2-37P, RUVBL1-AS1, RPL32P3, TMCC1, ATP2C1, UBA5, ACAD11, NPHP3, NPHP3-AS1, NPHP3-ACAD11, PXYLP1, GK5, PLOD2, PLSCR2, GYG1, HPS3, WWTR1-AS1, COMMD2, RNF13, PFN2, GPR87, ARHGEF26,
ARHGEF26-AS1, AC092994.1, TIPARP, LINC00886, ENSG00000240875, RARRES1, LOC100287290, IQCJ-SCHIP1, B3GALNT1, ENSG00000240033, ENSG00000241383, RPL22L1, LINC02068, RNU6-681P, LINC02015, USP13, KLHL6-AS1, MAP6D1, ALG3, EEF1AKMT4, EEF1AKMT4-ECE2, CLCN2, POLR2H, VPS8, MAP3K13,
TRA2B, ENSG00000197099, EIF4A2, AC112907.3, MIR28, CCDC50, ENSG00000289385, CPN2, ENSG00000233058, ENSG00000288979, MELTF-AS1, DRC9, LMLN, PIGG, ZNF721, SLBP, RGS12, ENSG00000248840, TBC1D14, SORCS2, SLC2A9-AS1, AC092546.1, LINC00504, AC099550.1, C1QTNF7,
C1QTNF7-AS1, MIR7978, RPL31P25, ATP5MGP3, CCDC149, PI4K2B, SMIM20, RBPJ, ARAP2, ARAP2-AS1, TLR6, FAM114A1, MIR574, KLHL5, SMIM14, SMIM14-DT, ENSG00000250906, ENSG00000289761, OCIAD1, SPATA18, SNORA26, DANCR, LOC107986281, MIR4449, SCFD2,
LNX1, LNX1-AS2, ENSG00000229585, CHIC2, CLOCK, ENSG00000272969, PAICS, PPAT, LINC02380, ENSG00000205682, RPS23P3, CENPC, YTHDC1, ENSG00000248763, FDCSP, AMTN, JCHAIN, UTP3, CXCL8, CXCL2, ENSG00000289241, AREG, ODAPH, CNOT6L, ANXA3,
LOC101928893, FGF5, GPAT3, SLC10A6, HERC5, STPG2, MTTP, TRMT10A, H2AZ1, SLC9B1, MCUB, ANK2, RNU6-119P, RPSAP35, METTL14-DT, SEC24D, QRFPR, SPRY1, LINC01091, HSPA4L, MFSD8, ABHD18, SCOC, ENSG00000196951, LINC02432,
ANAPC10, ABCE1, ENSG00000285713, ENSG00000151611, AC097372.1, SLC10A7, ENSG00000288998, ENSG00000280219, RNA5SP166, ENSG00000251482, DCLK2, LINC02273, TMEM131L, MAP9, RXFP1, LINC01179, TLL1, DDX60, AC106895.1, WDR17, LOC105377557, RN7SKP13, AC108142.1, CDKN2AIP, STOX2,
ENSG00000289197, LRP2BP, ANKRD37, ZFP42, FRG1, FRG1-DT, BRD9, TRIP13, AC025187.1, NSUN2, SRD5A1, MTRR, FASTKD3, ENSG00000279075, RETREG1, MTMR12, ADAMTS12, RAI14, MIR580, LMBRD2, SLC1A3, WDR70, EGFLAM-AS4, LIFR, LINC02104,
LINC00604, PRKAA1, ENSG00000288911, CARD6, OXCT1, RIMOC1, GHR, ZBTB35, HMGCS1, EMB, ENSG00000286048, GPX8, IL31RA, SETD9, GPBP1, SMIM15, ENSG00000251279, DIMT1, ENSG00000236068, ENSG00000248288, ERBIN, AC093248.1, LINC02056, TNPO1, ENSG00000249085,
ENSG00000249743, ENSG00000277188, ZBED3, ZBED3-AS1, PDE8B, LHFPL2, ARSB, LOC124901013, ST13P12, RPL13AP14, TMEM161B, TMEM161B-DT, POLR3G, MBLAC2, AC093281.2, ARRDC3, ARSK, SKIC3, CAST, LNPEP, AC009126.1, RGMB, LOC105379104, PAM, FER,
SLC25A46, PGGT1B, AC008494.3, LOC105379130, DTWD2, DMXL1, ENSG00000249494, ENSG00000289054, CEP120, ALDH7A1, FBN2, MIR3936, LINC02863, GDF9, UQCRQ, MIR1289-2, VDAC1, AC008608.2, SKP1, JADE2, PITX1-AS1, SMAD5, SIL1, SPATA24, ECSCR,
ENSG00000279686, LOC124900193, CYSTM1, HBEGF, APBB3, SLC35A4, MIR6831, HARS2, HARS1, PCDHGC3, DIAPH1-AS1, NDFIP1, RNU7-156P, ENSG00000249881, PRELID2, GRXCR2, AC010251.1, DPYSL3, AFAP1L1, GRPEL2, ENSG00000285736, RNU6-588P, SLC26A2, ARSI, TCOF1,
SYNPO-AS2, DCTN4, TNIP1, ENSG00000289970, GM2A, ATOX1, ENSG00000253630, AC134043.2, TTC1, SLU7, PTTG1, LINC02159, CCNG1, ENSG00000254186, AC008415.1, WWC1, RANBP17, FBXW11, ENSG00000288799, LOC105377730, AC008429.3, AC008632.1, AC008663.1, BOD1, CEP192P1,
ENSG00000280139, GPRIN1, FAM193B, ENSG00000272459, RUFY1, MRNIP, MRNIP-DT, TRIM7, AC008443.9, MIR4638, ENSG00000233937, LINC01011, NQO2, NQO2-AS1, ENSG00000274855, AL445309.1, AL138831.2, ENSG00000288904, PRP4K, AL138831.1, ENSG00000203498, ENSG00000219375, BLOC1S5, BLOC1S5-TXNDC5, TFAP2A,
PAK1IP1, C6orf52, PHACTR1, LOC100130357, NOL7, ENSG00000261071, CD83, DTNBP1, MYLIP, KDM1B, E2F3, LOC105374971, GPLD1, KIAA0319, RIPOR2, LOC105374981, CARMIL1, H3C2, H1-4, ENSG00000291338, H3C8, ENSG00000290055, HMGN4, ZNF322, MIR3143,
H2AC12, POM121L2, ZNF184, AL021918.5, AL021918.3, LINC01012, ZNF165, AL121944.1, ZSCAN23, RNF39, LOC124900227, TRIM40, DHX16, PPP1R18, MUCL3, HCG27, AL662844.4, NFKBIL1, ATP6V1G2, ATP6V1G2-DDX39B, PRRC2A, ENSG00000289375, C2, EHMT2, TNXB,
ENSG00000286974, FKBPL, VPS52, RPS18, RGL2, ENSG00000204188, RN7SL26P, ITPR3, UQCC2, RPS10, RPS10-NUDT3, ANKS1A, TCP11, CDKN1A, DINOL, PIM1, OARD1, NFYA, FOXP4, FOXP4-AS1, BICRAL, PEX39, DNPH1, TJAP1, MRPS18A,
HSP90AB1, CDC5L, SUPT3H, LOC128092246, ELOVL5, SACK1B, RAB23, PRIM2, MIR30A, LOC101928516, COL12A1, COX7A2, ENSG00000218748, PGM3, RWDD2A, LOC124901355, MMS22L, MIR2113HG, CEP57L1, FIG4, AK9, CDK19, RPF2, Z99289.3, ENSG00000226440,
ENSG00000281613, AL357514.1, HDAC2, ENSG00000287933, KPNA5, NUS1, ENSG00000289372, CEP85L, HDDC2, CENPW, MIR548AJ1, TAAR3P, RBM11P1, RPS12, LINC03002, AHI1, AHI1-DT, PDE7B-AS1, MTFR2, MAP3K5-AS1, IL20RA, ENSG00000230533, ENSG00000220412, HEBP2, ENSG00000215878,
CCDC28A, CCDC28A-AS1, REPS1, TXLNB, ADGRG6, SF3B5, FBXO30, EPM2A-DT, ENSG00000216811, AL138916.2, SASH1, ENSG00000236591, ULBP2, AKAP12, SYNE1-AS1, TMEM242, ENSG00000271040, DYNLT1, MRPL18, TCP1, AL445307.1, ENSG00000288584, MIR3939, BX322234.2, ENSG00000249852,
SUN1, PSMG3-AS1, AC092428.1, ENSG00000290091, AC092171.4, LINC02983, FBXL18, AIMP2, PMS2, C1GALT1, ICA1, ENSG00000229970, ENSG00000244239, AGR2, IGF2BP3, HNRNPA2B1, CBX3, LINC02981, HOXA2, ENSG00000286478, HIBADH, CREB5, AC007285.2, TRPC6P10, ENSG00000196295,
AC005154.3, ENSG00000281039, MINDY4, AC004691.1, ENSG00000237004, RP9P, STARD3NL, RALA, AC004837.4, CDK13, ENSG00000259826, INHBA-AS1, GLI3, C7orf25, MRPS24, DDX56, PPIA, MYO1G, ABCA13, PSPH, CCT6A, ZNF680, ZNF107, BNIP3P11, ZNF92,
CCT6P1, LINC03006, CCT6A2P, CRCP, ENSG00000290090, BAZ1B, LAT2, ENSG00000289059, RSBN1L, APTR, EIF4EP4, AC003991.1, SRI, STEAP1, ENSG00000105793, ENSG00000280440, AC079760.1, ANKIB1, KRIT1, ENSG00000285953, ENSG00000289027, GATAD1, TMBIM7P, CCZ1P1, ZSCAN25,
ZKSCAN1, MCM7, AP4M1, ENSG00000225807, SRRT, VGF, CUX1, SH2B2, RNU6-1136P, CTB-30L5.1, ENSG00000243193, BCAP29, AC004839.2, NRCAM, DOCK4, ZNF277, GPR85, SMIM30, ENSG00000289630, ENSG00000004866, ST7-OT4, ST7-AS1, ENSG00000273571, ENSG00000273596, ENSG00000288635,
TSPAN12, FAM3C, ZC3HC1, MKLN1, MKLN1-AS, ENSG00000273297, TMEM140, AC009542.1, WDR91, NUP205, CREB3L2, SLC37A3, TRBV6-3, MIR6892, ENSG00000290816, CUL1, AC005229.4, ZNF767P, ZNF862, LOC728743, CDK5, LINC01003, AC099552.5, CNPY1, SHH,
LOC389602, FAM87A, KBTBD11, PRAG1, LINC02950, ENSG00000270966, ENSG00000253887, RP1L1, AC069185.1, TRMT9B, ENSG00000253257, CCT3P1, ENSG00000277466, AP006248.6, ENSG00000254054, ASAH1, ENSG00000245281, PSD3-AS1, CSGALNACT1, FHIP2B, PIWIL2, ENSG00000254064, RHOBTB2-AS1, LOXL2-AS1, ENTPD4,
ENSG00000253390, AC107373.3, MIR4287, INTS9, HMBOX1, DUSP4, LOC107986935, SARAF, AC044849.1, DCTN6, DCTN6-DT, PPP2CB, AC124067.2, ERLIN2, LOC102723701, RNU6-323P, PLPP5, AC087623.2, AC067817.1, ADAM9, TM2D2, AC087518.1, SFRP1, AP3M2, AC103724.3,
AC090739.1, SMIM19, POMK, ENSG00000253186, AC024451.4, PRKDC, RNU6-295P, ENSG00000279881, SNAI2, ENSG00000288761, AC022034.4, TGS1, RPL26P26, CHD7, NKAIN3, ENSG00000285971, YTHDF3, ENSG00000270673, AC104232.2, CSPP1, COPS5, RPL7, ELOC, LY96, CRISPLD1,
CASC9, ENSG00000254305, LOC105375924, ZFAND1, CHMP4C, SNX16, LINC02235, LINC02849, NTAN1P2, AC037450.1, TMEM67, GEM, AC068189.1, CFAP418-AS1, MTERF3, PTDSS1, MTDH, AP002982.2, LAPTM4B, VPS13B, VPS13B-DT, AP000424.2, ENSG00000202360, AP003469.3, ZNF706,
AP001330.1, GRHL2, GRHL2-DT, ENSG00000289048, KLF10, LOC101927245, SLC25A32, DCAF13, OXR1, ENSG00000253582, ANGPT1, EBAG9, EBAG9UORF, UTP23, RAD21, RAD21-AS1, MIR3610, MED30, CCN3, TAF2, AP005717.2, DERL1, FBXO32, ENSG00000253227, TYW2,
NDUFB9, TATDN1, LOC105375747, ENSG00000253438, CCAT2, LOC105375754, CASC11, ENSG00000229140, ASAP1, TMEM71, NDRG1, KHDRBS3, ENSG00000280326, GLI4, MINCR, ZC3H3, RN7SKP175, AC067930.8, MROH6, TIGD5, SCRIB, PLEC, MAF1, TONSL, KIFC2,
ZNF252P-AS1, ZNF252P, KANK1-AS1, PUM3, ENSG00000289552, AL137071.1, DMAC1, LOC100130801, BNC2-AS1, ACER2, FOCAD, AL157937.1, TUSC1, IFT74-AS1, REXO6P, IFNK, AL353746.1, NDUFB6, PRSS3, DNAJB5, DNAJB5-DT, UNC13B, AL133410.1, AL512604.3, EBLN3P,
PCSK5, PCA3, ENSG00000233526, ENSG00000279715, AL353774.1, IDNK, GOLM1, GAS1, LINC02872, ENSG00000288903, LINC02843, AL390791.1, CKS2, ENSG00000285907, AL162585.1, ASPN, ZNF169, ERCC6L2-AS1, ERCC6L2, ZNF510, CTSV, TBC1D2, TGFBR1, TEX10, CT70,
ENSG00000234323, LOC100288416, TXNDC8, LOC105376219, GNG10, TNC, LINC00474, C5, CNTRL, STOM, LOC102723324, DAB2IP, PDCL, ZBTB26, PSMB7, ZNF79, AK1, NAIF1, ENSG00000234771, PTGES2, PTGES2-DT, SLC27A4, SET, ENSG00000234705, NUP188,
DOLK, DOLPP1, AL592211.2, AL353803.5, AL391056.2, PTGES, FUBP3, LOC124900284, NUP214, ENSG00000288841, GTF3C5, LOC105376306, RALGDS, RNU6ATAC, BX649601.1, PAEP, DNLZ, PMPCA, ENTR1, NALT1, MIR4674, RNF229, NELFB, FAM9A, HMGN1P33,
HCCS, HCCS-DT, OFD1, TRAPPC2, GEMIN8, PIGA, CLTRN, ENSG00000285602, CA5BP1, CA5B, ZRSR2, AP1S2, NHS-AS1, LOC124905258, ENSG00000289084, SAT1-DT, DMD, DYNLT3, SRPX, ENSG00000238123, ENSG00000289570, RNU6-202P, ENSG00000287223, ENSG00000270069, ARAF,
ENSG00000289890, AC231533.1, PQBP1, TIMM17B, PRAF2, GPKOW, PLP2, USP27X-DT, USP27X, HUWE1, GNL3L, RRAGB, NBDY, SPIN2B, AL022157.1, SPIN4, LAS1L, EDA2R, NONO, XIST, ENSG00000278039, ENSG00000223650, SLC16A2, BRWD3, LOC124905202,
Z83818.2, SYTL4, TCEAL9, LOC101928335, PSMD10, ATG4A, AMMECR1, SERTM2, RNU6-648P, SLC25A43, UPF3B, NKAP, ENSG00000282933, RHOXF1P2, STAG2, ENSG00000232412, SLC25A14, ENSG00000284994, ZNF449, ZNF75D, ATP11C, LOC105373347, EOLA1, ENSG00000241489, EOLA1-DT,
SPRY3, LINC01342, UBE2J2, MRPL20-AS1, SSU72-AS1, NADK, PRKCZ, PRKCZ-DT, RER1, PEX10, ENSG00000287828, LRRC47, CEP104, DFFB, RNF207, ENSG00000226944, NOL9, TAS1R1, ENSG00000227634, RPL27P3, ENSG00000271264, CENPS, CENPS-CORT, AL139424.1, PEX14,
TARDBP, FBXO6, RNU5E-4P, VPS13D, DHRS3, AC254633.1, ENSG00000288927, PRDM2, AL031293.1, KAZN, ENSG00000235084, ENSG00000237301, ZBTB17, CPLANE2, SZRD1, NECAP2, NBPF1, ENSG00000186301, ENSG00000290851, RNU1-2, ARHGEF10L, RNF186, PLA2G2E, PLA2G2A, PLA2G2C,
LOC124903871, PINK1, ENSG00000236936, ENSG00000283234, LOC107984928, RPL11, LYPLA2, FUCA1, ENSG00000215905, STPG1, NIPAL3, RSRP1, AL031432.3, AUNIP, AL033528.2, PAQR7, STMN1, PAFAH2, ZNF593, C1orf232, PIGV, GPN2, GPATCH3, KDF1, TRNP1,
ENSG00000231207, FGR, IFI6, PPP1R8, ENSG00000286433, RPA2, ENSG00000289576, AL353622.2, SNHG12, SNORA16A, AL357500.1, AC092265.1, MATN1-AS1, SERINC2, AL354919.1, TMEM54, TMEM35B, ENSG00000284773, C1orf216, LOC100128093, MAP7D1, EVA1B, OSCP1, GNL2, AL513220.1,
SF3A3, ENSG00000235549, RNA5SP44, ZFP69, AC119677.1, SLFNL1, SCMH1, AC093151.8, PPIH, ERMAP, SVBP, ENSG00000288955, EBNA1BP2, CFAP57, AL139289.3, CDC20, CDC20-DT, ELOVL1, ENSG00000288772, HYI, HYI-AS1, ST3GAL3, ENSG00000236200, OOSP1P1, RPS8,
SNORD46, AL592166.1, SNORD55, RNU5E-6P, UROD, HECTD3, TESK2, ENSG00000288208, AKR1A1, NASP, TMEM69, PIK3R3, CYP4Z2P, LINC00853, ENSG00000225506, ENSG00000225762, CDKN2C, ENSG00000290102, TTC39A, EPS15, EPS15-AS1, ZFYVE9, AL513218.2, COA7, ENSG00000230953
